Phenotype: Olfactory lobe agenesis
Species: Homo sapiens
Database: Human Phenotype Ontology gene annotations
Identifier: HP:0001341
Synonyms: Olfactory lobe absence
Parent terms: is a Abnormal olfactory lobe morphology

Genes with this phenotype in their diseases (7):
- MKS1 (MKS transition zone complex subunit 1): Meckel syndrome, type 1 (OMIM:249000)
- PIGA (phosphatidylinositol glycan anchor biosynthesis class A): multiple congenital anomalies-hypotonia-seizures syndrome 2 (OMIM:300868, 1/2)
- ANOS1 (anosmin 1): hypogonadotropic hypogonadism 1 with or without anosmia (OMIM:308700)
- EDN3 (endothelin 3): Waardenburg-Shah syndrome (ORPHA:897, frequent)
- SOX10 (SRY-box transcription factor 10): Waardenburg-Shah syndrome (ORPHA:897, frequent)
- MITF (melanocyte inducing transcription factor): Waardenburg-Shah syndrome (ORPHA:897, frequent)
- EDNRB (endothelin receptor type B): Waardenburg-Shah syndrome (ORPHA:897, frequent)
